Organism: Xenopus laevis
Source: Alliance of Genome Resources disease annotations
Evidence codes: IEA electronic annotation

Associated genes (2):
- shank3.L (SH3 and multiple ankyrin repeat domains 3 L homeolog): implicated via orthology, IEA based on SHANK3 (Hsa)
- shank3.S (SH3 and multiple ankyrin repeat domains 3 S homeolog): implicated via orthology, IEA based on SHANK3 (Hsa)

Further genes annotated to more specific terms (193):
shh.L, igf2.L, cep57.L, fmr1.L, ncf1.L, ofd1.L, trip13.L, bnip1.L, brd4.S, rcan1.L, napb.L, gdi2.S, nek1.L, tuba1a.S, nsd1.S, snap25.S, dip2b.L, stag2.S, bub1b.L, sin3a.S, napb.S, ufd1.S, hspd1.L, stag2.L, fabp3.S,
nsd1.L, dip2b.S, tmem107.L, satb2.L, nfia.S, igf1.L, crebbp.L, nipbl.L, sin3a.L, ep300.L, cep57.S, vdr.L, zic2.L, plag1.L, ehmt1.S, eif4h.L, dbn1.S, rnf4.L, mmp9.2.S, pax1.S, six3.S, hmga2.L, smc5.S, gli2.S, smc1a.L,
igf2.S, mthfr.L, tbx1.L, cdon.L, reln.L, smc5.L, aff2.L, plch1.S, dvl1.S, brip1.L, aff2.S, dyrk1a.2.L, zrsr2.L, nipbl.S, prrx1.L, hcrt.S, fmr1.S, hnmt.L, rcc1l.L, zic2.S, igf1.S, gart.L, rnf4.S, hspd1.S, tgif1.S,
arvcf.S, ihh.S, mau2.S, epcam.L, gata1.S, rps14.L, ercc2.L, pax1.L, mmp9.S, smc3.S, bnip1.S, rab34.S, mthfr.S, zbtb42.L, rad21.L, epcam.S, gdi2.L, c2cd3.S, bud23.L, kansl1.L, cnot1.S, fabp3.L, ptch1.L, ift57.S, nqo1.L,
actr1a.L, cdon.S, scnm1.L, gli2.L, pcnt.L, bcap31.S, crebbp.S, ddx59.L, tuba1cl.3.S, nek1.S, snap25.L, ptch1.S, eya1.L, six1.L, mau2.L, brd4.L, nfia.L, cenatac.S, cyfip1.L, shh.S, smc3.L, rps14.S, hnmt.S, dyrk1a.L, vdr.S,
hdac8.L, fkbp6.L, dyrk1a.S, ube3a.L, srsf4.L, dbn1.L, fzd3.L, gata1.L, ctss.S, gata3.S, dvl1.L, zbtb18.S, kansl1.S, smc1a.S, tuba1cl.3.L, cnot1.L, rad21.S, KIAA0753.S, arpc4.S, ercc3.L, fzd3.S, mthfd1.L, intu.S, mecp2.L, sox9.L,
plag1.S, ncf1.S, mad1l1.L, hmga2.S, rai1.S, gata3.L, tgif1.L, sox9.S, sod1.L, zbtb18.L, tctn3.L, rab34.L, plch1.L, ufd1.L, ctss.L, satb2.S, dnajc30.L, arpc4.L, mecp2.S, tbc1d32.L, rcan1.S, rai1.L, actr1a.S, prrx1.S, ube3a.S,
sod1.S, tuba1a.L, six1.S, eya1.S, cyfip1.S, ehmt1.L, srsf4.S, zbtb42.S, mmp9.2.L, bcap31.L, eif4h.S, ep300.S, slf2.L, tbx1.S, ihh.L, hcrt.L, arvcf.L, six3.L

Disease: chromosomal disease
A genetic disease that has material basis in extra, missing, or re-arranged chromosomes.
Identifier: DOID:0080014
Synonyms: Autosomal Chromosome Disorder; autosomal chromosome disorders; Chromosomal Disorder; chromosomal disorders; Chromosome Abnormality Disorder; Chromosome Abnormality Disorders
Parent terms: is a genetic disease; is a Congenital Abnormalities
Child terms with annotated genes: chromosomal duplication syndrome (55); autosomal dominant intellectual developmental disorder type FRA12A (2); mosaic variegated aneuploidy syndrome (9); Sotos syndrome (2); deafness, dystonia, and cerebral hypomyelination (2); Cornelia de Lange syndrome (13); Prader-Willi syndrome (4); Silver-Russell syndrome (6); branchiootorenal syndrome (6); Angelman syndrome (4); holoprosencephaly (22); Sex Chromosome Disorders (26); Chromosome Deletion (48)
